GOBP_PROTEIN_TETRAMERIZATION
Mus musculus, MSigDB 2026.2.Mm, GO biological process

protein tetramerization

Exact source: GO:0051262

Members (115):
- Acaca (acetyl-Coenzyme A carboxylase alpha)
- Acacb (acetyl-Coenzyme A carboxylase beta)
- Acot13 (acyl-CoA thioesterase 13)
- Aldh1a2 (aldehyde dehydrogenase family 1, subfamily A2)
- Aldh1a3 (aldehyde dehydrogenase family 1, subfamily A3)
- Aldh9a1 (aldehyde dehydrogenase 9, subfamily A1)
- Aldoa (aldolase A, fructose-bisphosphate)
- Apip (APAF1 interacting protein)
- App (amyloid beta precursor protein)
- Appl2 (adaptor protein, phosphotyrosine interaction, PH domain and leucine zipper containing 2)
- Aqp2 (aquaporin 2)
- Aqp4 (aquaporin 4)
- Aqp5 (aquaporin 5)
- B2m (beta-2 microglobulin)
- Cbr4 (carbonyl reductase 4)
- Cby1 (chibby family member 1, beta catenin antagonist)
- Col6a1 (collagen, type VI, alpha 1)
- Cpsf6 (cleavage and polyadenylation specific factor 6)
- Cpsf7 (cleavage and polyadenylation specific factor 7)
- Crtc1 (CREB regulated transcription coactivator 1)
- Crtc2 (CREB regulated transcription coactivator 2)
- Crtc3 (CREB regulated transcription coactivator 3)
- Cryz (crystallin, zeta)
- Cth (cystathionine gamma lyase)
- Cutc (cutC copper transporter)
- Defa17 (defensin, alpha, 17)
- Defa2 (defensin, alpha, 2)
- Defa23 (defensin, alpha, 23)
- Defa24 (defensin, alpha, 24)
- Defa25 (defensin, alpha, 25)
- Defa26 (defensin, alpha, 26)
- Defa27 (defensin, alpha, 27)
- Defa28 (defensin, alpha, 28)
- Defa3 (defensin, alpha, 3)
- Defa30 (defensin, alpha, 30)
- Defa31 (defensin, alpha, 31)
- Defa34 (defensin, alpha, 34)
- Defa40 (defensin, alpha, 40)
- Defa5 (defensin, alpha, 5)
- Dnm1 (dynamin 1)
- Evl (Ena-vasodilator stimulated phosphoprotein)
- Farsa (phenylalanyl-tRNA synthetase, alpha subunit)
- Farsb (phenylalanyl-tRNA synthetase, beta subunit)
- Fkrp (fukutin related protein)
- Gbp5 (guanylate binding protein 5)
- Gls (glutaminase)
- Gnmt (glycine N-methyltransferase)
- Golga2 (golgin A2)
- Gria2 (glutamate receptor, ionotropic, AMPA2 (alpha 2))
- Gria3 (glutamate receptor, ionotropic, AMPA3 (alpha 3))
- Grin1 (glutamate receptor, ionotropic, NMDA1 (zeta 1))
- Grin2b (glutamate receptor, ionotropic, NMDA2B (epsilon 2))
- Hcn1 (hyperpolarization activated cyclic nucleotide gated potassium channel 1)
- Homer1 (homer scaffolding protein 1)
- Hprt1 (hypoxanthine phosphoribosyltransferase 1)
- Hsd17b10 (hydroxysteroid (17-beta) dehydrogenase 10)
- Hsd17b8 (hydroxysteroid 17-beta dehydrogenase 8)
- Icam5 (intercellular adhesion molecule 5, telencephalin)
- Itpr1 (inositol 1,4,5-trisphosphate receptor 1)
- Itpr3 (inositol 1,4,5-triphosphate receptor 3)
- Kcnc1 (potassium voltage gated channel, Shaw-related subfamily, member 1)
- Kcnc3 (potassium voltage gated channel, Shaw-related subfamily, member 3)
- Kcnd3 (potassium voltage-gated channel, Shal-related family, member 3)
- Kcnj12 (potassium inwardly-rectifying channel, subfamily J, member 12)
- Kcnj2 (potassium inwardly-rectifying channel, subfamily J, member 2)
- Kcnn4 (potassium intermediate/small conductance calcium-activated channel, subfamily N, member 4)
- Kcnt1 (potassium channel, subfamily T, member 1)
- Krt1 (keratin 1)
- Krt10 (keratin 10)
- Mat1a (methionine adenosyltransferase 1A)
- Mavs (mitochondrial antiviral signaling protein)
- Mcoln1 (mucolipin 1)
- Me1 (malic enzyme 1, NADP(+)-dependent, cytosolic)
- Ms4a1 (membrane-spanning 4-domains, subfamily A, member 1)
- Nudt21 (nudix hydrolase 21)
- Osbpl2 (oxysterol binding protein-like 2)
- Oxa1l (oxidase assembly 1-like)
- Palb2 (partner and localizer of BRCA2)
- Pex5 (peroxisomal biogenesis factor 5)
- Pkd1 (polycystin 1, transient receptor potential channel interacting)
- Pkd2 (polycystin 2, transient receptor potential cation channel)
- Pkd2l1 (polycystic kidney disease 2-like 1)
- Rrm1 (ribonucleotide reductase M1)
- Rrm2 (ribonucleotide reductase M2)
- Ryr1 (ryanodine receptor 1, skeletal muscle)
- Ryr3 (ryanodine receptor 3)
- Samhd1 (SAM domain and HD domain, 1)
- Shmt1 (serine hydroxymethyltransferase 1 (soluble))
- Shmt2 (serine hydroxymethyltransferase 2 (mitochondrial))
- Snca (synuclein, alpha)
- Snupn (snurportin 1)
- Sod2 (superoxide dismutase 2, mitochondrial)
- Ssbp1 (single-stranded DNA binding protein 1)
- Stk3 (serine/threonine kinase 3)
- Stk4 (serine/threonine kinase 4)
- Sycp1 (synaptonemal complex protein 1)
- Tdo2 (tryptophan 2,3-dioxygenase)
- Thg1l (tRNA-histidine guanylyltransferase 1-like (S. cerevisiae))
- Tk1 (thymidine kinase 1)
- Trp53 (transformation related protein 53)
- Trp63 (transformation related protein 63)
- Trp73 (transformation related protein 73)
- Trpa1 (transient receptor potential cation channel, subfamily A, member 1)
- Trpm1 (transient receptor potential cation channel, subfamily M, member 1)
- Trpm2 (transient receptor potential cation channel, subfamily M, member 2)
- Trpm3 (transient receptor potential cation channel, subfamily M, member 3)
- Trpm4 (transient receptor potential cation channel, subfamily M, member 4)
- Trpm6 (transient receptor potential cation channel, subfamily M, member 6)
- Trpm7 (transient receptor potential cation channel, subfamily M, member 7)
- Trpv1 (transient receptor potential cation channel, subfamily V, member 1)
- Trpv5 (transient receptor potential cation channel, subfamily V, member 5)
- Trpv6 (transient receptor potential cation channel, subfamily V, member 6)
- Upb1 (ureidopropionase, beta)
- Usp16 (ubiquitin specific peptidase 16)
- Vasp (vasodilator-stimulated phosphoprotein)
